Disease: Skin Neoplasms
Species: Rattus norvegicus
Database: Rat Genome Database disease ontology annotations
Description: Tumors or cancer of the SKIN.
Identifier: DOID:9004464
Synonyms: neoplasm of skin; skin neoplasm; tumor of the skin
Parent terms: is a skin disease; is a Neoplasms by Site
Child terms with annotated genes: Brooke-Spiegler syndrome (1); Fanconi-like syndrome (2); dermatopathia pigmentosa reticularis (1); large congenital melanocytic nevus (7); acanthoma (3); skin benign neoplasm (149); skin cancer (224); Becker Nevus Syndrome (1); Sclerotylosis (1); Palmoplantar Hyperkeratosis with Squamous Cell Carcinoma of Skin and Sex Reversal (1); Blue Rubber Bleb Nevus Syndrome (2); Hereditary Leiomyomatosis and Renal Cell Cancer (2); Familial Cutaneous Collagenoma (1); Sweat Gland Neoplasms (84)
Further genes annotated only to more specific terms: 346
Evidence codes: ISO sequence orthology

Genes annotated directly (70):
- Stat3 (signal transducer and activator of transcription 3): ISO PMID:18453544; ISO PMID:19137019
- Gypa (glycophorin A): ISO from CTD PMID:17029826
- Asip (agouti signaling protein): ISO from CTD PMID:18488027
- Ephx1 (epoxide hydrolase 1): ISO from CTD PMID:26295053
- Casp8 (caspase 8): ISO from CTD PMID:18563783
- Sp1 (Sp1 transcription factor): ISO from CTD PMID:22009531
- Krt10 (keratin 10): ISO from CTD PMID:18572023
- Cat (catalase): disease progression, ISO PMID:1747937 | treatment, ISO PMID:21517247
- Ercc2 (ERCC excision repair 2, TFIIH core complex helicase subunit): ISO from CTD PMID:17050553
- Map2k4 (mitogen activated protein kinase kinase 4): treatment, ISO PMID:21378167
- Ppard (peroxisome proliferator-activated receptor delta): ISO from CTD PMID:19748995
- Ptch1 (patched 1): ISO from CTD PMID:9581815
- Sod2 (superoxide dismutase 2): ISO from CTD PMID:11507057; ISO PMID:12032821; ISO PMID:15130280 | disease progression, ISO PMID:22009531
- Ctnnb1 (catenin beta 1): ISO PMID:11517342
- Notch1 (notch receptor 1): ISO from CTD PMID:27923803
- Cyld (CYLD lysine 63 deubiquitinase): susceptibility, ISO PMID:10835629
- Hif1a (hypoxia inducible factor 1 subunit alpha): ISO from CTD PMID:19276359
- Smo (smoothened, frizzled class receptor): ISO from CTD PMID:9581815
- Notch4 (notch receptor 4): ISO from CTD PMID:27923803
- Cdkn1a (cyclin-dependent kinase inhibitor 1A): ISO PMID:9264409
- Hgf (hepatocyte growth factor): susceptibility, ISO PMID:10919643
- Pten (phosphatase and tensin homolog): ISO PMID:21771908
- Ptk2b (protein tyrosine kinase 2 beta): ISO from CTD PMID:19718025
- Tp53 (tumor protein p53): ISO from CTD PMID:12635827; ISO PMID:21123835; ISO from CTD PMID:22009531
- Nppa (natriuretic peptide A): ISO from CTD PMID:18004088
- Nfe2l2 (NFE2 like bZIP transcription factor 2): ISO from CTD PMID:18572023
- Gjb2 (gap junction protein, beta 2): ISO from CTD PMID:7586191
- Rela (RELA proto-oncogene, NF-kB subunit): ISO from CTD PMID:23069812
- Hcar2 (hydroxycarboxylic acid receptor 2): ISO from CTD PMID:21655214
- Erbb4 (erb-b2 receptor tyrosine kinase 4): ISO from CTD PMID:19718025
- Plcd1 (phospholipase C, delta 1): ISO PMID:12805213
- Igf1r (insulin-like growth factor 1 receptor): ISO from CTD PMID:10365914
- Il1a (interleukin 1 alpha): ISO from CTD PMID:8435107
- Notch3 (notch receptor 3): ISO from CTD PMID:27923803
- Mmp9 (matrix metallopeptidase 9): ISO from CTD PMID:18572023
- Csnk2b (casein kinase 2 beta): ISO from CTD PMID:18572023
- Ager (advanced glycosylation end product-specific receptor): ISO PMID:18208974
- Krt1 (keratin 1): ISO from CTD PMID:18572023
- Timp3 (TIMP metallopeptidase inhibitor 3): ISO from CTD PMID:36499314
- Anxa1 (annexin A1): ISO PMID:22782996
- Ptgs2 (prostaglandin-endoperoxide synthase 2): ISO from CTD PMID:17499752
- Gjb5 (gap junction protein, beta 5): ISO from CTD PMID:7586191
- Nppc (natriuretic peptide C): ISO from CTD PMID:37352108
- Aqp3 (aquaporin 3 (Gill blood group)): ISO from CTD PMID:21401805
- Loricrin (loricrin cornified envelope precursor protein): ISO from CTD PMID:18572023
- Csf3 (colony stimulating factor 3): ISO from CTD PMID:9774950
- Hras (HRas proto-oncogene, GTPase): ISO from CTD PMID:15958052
- Akt1 (AKT serine/threonine kinase 1): ISO from CTD PMID:21351258
- Nme2 (NME/NM23 nucleoside diphosphate kinase 2): ISO PMID:14623877
- Krt17 (keratin 17): ISO from CTD PMID:26168014
- Gja1 (gap junction protein, alpha 1): ISO from CTD PMID:7586191
- Igf1 (insulin-like growth factor 1): ISO from CTD PMID:24353828; ISO PMID:9135074
- Flt1 (Fms related receptor tyrosine kinase 1): ISO from CTD PMID:19718025
- Notch2 (notch receptor 2): ISO from CTD PMID:27923803
- Xpa (XPA, DNA damage recognition and repair factor): ISO from CTD PMID:10755388
- Odc1 (ornithine decarboxylase 1): ISO from CTD PMID:2591024
- Nsd1 (nuclear receptor binding SET domain protein 1): ISO PMID:22832494
- Gli2 (GLI family zinc finger 2): ISO from CTD PMID:10700170
- Tgfbr1 (transforming growth factor, beta receptor 1): ISO from CTD PMID:21358634
- Aire (autoimmune regulator): ISO from CTD PMID:26168014
- Tgfb1 (transforming growth factor, beta 1): ISO from CTD PMID:8148055
- Csnk2a1 (casein kinase 2 alpha 1): ISO from CTD PMID:18572023
- Gstt1 (glutathione S-transferase theta 1): ISO from CTD PMID:26295053
- Cebpa (CCAAT/enhancer binding protein alpha): ISO from CTD PMID:21346772
- Csnk2a2 (casein kinase 2 alpha 2): ISO from CTD PMID:18572023
- Tyr (tyrosinase): ISO from CTD PMID:18488027
- Ivl (involucrin): ISO from CTD PMID:18572023
- Pot1 (protection of telomeres 1): ISO from CTD PMID:24686849
- Xrcc3 (X-ray repair cross complementing 3): ISO from CTD PMID:11059748
- Vegfa (vascular endothelial growth factor A): ISO PMID:15150105
